Organism: Homo sapiens
Source: HGNC gene groups

Members (7):
TOMM7 TOMM22 TOMM6 TOMM20 TOMM5 TOMM70 TOMM40

Gene group: Translocase of outer mitochondrial membrane complex (TOMM)
Identifier: HGNC group 1229
